Streptomyces albus subsp. albus DSM 41398: curated Gene Ontology annotations
Source: UniProt-GOA
Evidence codes: EXP inferred from experiment

L-valine dehydrogenase (NAD+) activity (molecular function, GO:0043837)
- vdh (Valine dehydrogenase): enables, EXP PMID:10612726
